Organism: Mus musculus
Source: Mouse Genome Informatics, Mammalian Phenotype annotations of single-gene genotypes

Genes whose perturbation gives this phenotype (1):
- Cyp11b1 (cytochrome P450, family 11, subfamily b, polypeptide 1): Cyp11b1<tm1Chjk>/Cyp11b1<tm1Chjk> PMID:19029289

Phenotype: increased urine deoxycorticosterone level
an increased amount of deoxycorticosterone in the urine compared to the normal state
Identifier: MP:0011553
Synonyms: increased urine 11-deoxycorticosterone level; increased urine 21-hydroxyprogesterone level
Parent terms: is a abnormal urine deoxycorticosterone level
